Organism: Saccharomyces cerevisiae S288C
Source: Alliance of Genome Resources disease annotations
Evidence codes: IEA electronic annotation; ISS sequence or structural similarity

Associated genes (1):
- RAD3 (TFIIH/NER complex ATP-dependent 5'-3' DNA helicase subunit RAD3): implicated, ISS based on ERCC2 (Hsa) PMID:7629061 | implicated via orthology, IEA based on Ercc2 (Mmu), Xpd (Dme)

Further genes annotated to more specific terms (2):
SSL2, TFB5

Disease: photosensitive trichothiodystrophy
A trichothiodystrophy characterized by skin that is extremely sensitive to ultraviolet (UV) rays from sunlight.
Identifier: DOID:2960
Synonyms: photosensitive trichothiodystrophies; sulfur-deficient brittle hair syndrome; Tay syndrome; trichothiodystrophy with congenital ichthyosis; trichothiodystrophy with sun sensitivity; TTD-P
Parent terms: is a trichothiodystrophy; is a photosensitivity disease
Child terms with annotated genes: photosensitive trichothiodystrophy 2 (1); photosensitive trichothiodystrophy 3 (1); photosensitive trichothiodystrophy 1 (1)
